Gene list: PMC2880522__F1
Species: Homo sapiens
Database: Harmonizome dataset PFOCR Pathway Figure Associations 2023
Description: Results of a Pathway Studio® analysis of direct relationships between the components of the protein-bound fraction of renal cyst fluid (Pathway Figure Optical Character Recognition, )
Study: PMC2880522
Link: https://pfocr.wikipathways.org/figures/PMC2880522__F1.html
Set type: pathway

Genes (10):
AHSG, ALB, APOA1, F12, FGA, KRT1, KRT10, PLG, SERPINA1, SERPINC1
